Organism: Homo sapiens
Source: ChIP-Atlas target genes
Method: ChIP-seq peaks within 1 kb of the transcription start site, averaged over public experiments; at most 1,000 genes are listed

Genes ranked by mean peak score (1000):
NPAS4, IQSEC3, XKR7, MTRNR2L2, HTR5A, MTRNR2L8, RAB37, CELSR3, GLRA1, L1CAM, CPLX2, BARHL1, NUDT3, CHGB, WDR74, INO80D, LHFPL5, RANBP3, SNAP25, CHRNB2, RPS7, EPHA10, SCRT1, SCRT2, NTSR2,
UNC80, AURKAIP1, KCNK12, PYGO2, LOC101928120, PMVK, GDAP1L1, RBSN, RNF130, SLC39A3, PTPRN, VGF, IRF9, NPPB, KATNA1, MAPK8IP2, NSUN5, SNRPE, KANSL3, PIGC, HPCA, DCP1A, SRRM3, HES3, CWC22,
DPY19L3, GTF3C3, SLC45A4, IPO4, RBM28, GTF2H2C_2, TIGD1, EIF4E2, DYNLT2, ERMARD, EIF2D, TMEM181, SVOP, CCDC92B, MTIF2, NME1-NME2, NME1, POLR2J3, SIRT4, C5orf63, LEMD3, MED23, INTS1, CHGA, STAT1,
PLEKHM3, DDX1, PCBP2, GTF2H2C, SF3A3, SEZ6, MMP24, NUF2, VWC2L, GRM1, RPL37, RABGGTA, DMAP1, MRPL44, TEFM, VPS25, STMN3, SCAMP5, KDM3A, ANK1, AARS2, FAM228B, SCGN, DNAJB4, SST,
RGL2, INTS12, GSTCD, TMEM242, OPLAH, FANCL, STAT3, SLC12A5, DPY19L4, PDE1C, MRPL3, LMAN2, SURF6, SF3B6, FEV, UTP3, KMT5A, RAD54L2, SLC7A6OS, PRMT7, KLF11, ZMPSTE24, NRSN1, H4C3, SLC25A10,
VTA1, NMBR, ARHGEF7, WDR36, DNAJC14, THUMPD3, LOC114841035, FKBP2, SNRPB, ZNF165, FANCD2, PIK3R3, ZNF425, ZNF398, GCFC2, CDIP1, INSM2, AP3B2, DNAJC6, SSBP1, DCAF10, NDUFAB1, CHRM4, IKZF3, CALM2,
PSMF1, ATG16L1, GTF2H2, AATF, EXOSC6, ALG10B, DDX18, MRPL21, IGHMBP2, PEX3, ADAT2, MRPL53, TINF2, MTF2, STX18, RPL27, MARCHF7, NDUFS3, KBTBD4, RPS27, PSMD3, KLHL20, RBM45, XKR9, LACTB2,
G6PC3, COX16, METTL9, MARCHF4, RPS20, HDAC2, OGDHL, CCAR2, STX16, PTPRS, ATIC, MRPS15, MITD1, EIF1AD, BANF1, PGBD5, UBE2Q1, TACO1, MRPS31, CYB5R4, U2SURP, MOB4, ITGB3BP, EFCAB7, VPS52,
RPS18, BAIAP2, UNC50, TMEM222, COA5, SEC13, CNPY3, RFC1, CDK5RAP1, OPA1, WTAP, SOD2, ACTR3, CUL7, USP30, MFF, PGS1, GRM2, TSPAN10, NUP214, NPLOC4, SEC14L1, MRPS23, MDM4, DHX8,
ZNF595, TRIP4, GNAI3, SLC30A6, COMMD1, CCT4, AP3S2, POLR3E, UTP11, PARK7, PLS1, DDX56, DHDDS, FAM120B, ATF3, ZNF721, PIGG, NMNAT1, LZIC, H4C12, PPIP5K2, NDUFAF1, GIN1, LEMD2, TMEM101,
STK25, PHF1, CCNC, TOR1AIP1, PRMT5, SPRED2, BRIX1, ARPC2, H4C15, H4C14, LRRC59, RGPD2, RGPD1, DDAH2, TATDN3, NSL1, PMS2, AIMP2, RMND1, DCPH1, SNRPB2, SNRPC, DUS1L, USP4, MAD2L1BP,
GJA10, KCTD5, CCNL1, KDM3B, COMMD2, CMTR2, NBPF1, SPOP, RPL31, WASHC2C, ZNF23, MUL1, MED18, MAN2C1, UBE3C, RARS1, DR1, NUP54, E2F6, NUDCD3, COPS7B, PDE4C, NCOA5, TOMM6, CPSF1,
ATR, MRPL40, HIRA, SLC35F5, HSPE1-MOB4, HSPE1, HSPD1, ATP5F1E, SLC35E2A, CTNNB1, TBL3, NRL, B4GALT7, GRPEL2, LIN54, HS3ST2, ZFP62, RAB5IF, HEXA, SLC39A13, ADPRS, C12orf57, BMS1, FRA10AC1, PPIL4,
HNRNPH1, USPL1, HMGB1, DRG2, TRPC4AP, RIMOC1, KDM1A, UGGT1, EXOC2, PPIL3, NIF3L1, TPH2, RAD50, LAMTOR3, BRF2, ACYP2, RETSAT, ACOX3, TAF13, MRPS18C, HELQ, RUSF1, KAT5, UBE4A, HMGA1,
ZCWPW2, POLR2C, KCTD18, AZI2, RANBP2, SLC33A1, TBPL1, H4C11, YARS1, S100PBP, SMARCD2, DBNL, KCNH6, CDK11A, RBBP5, NCBP2AS2, NCBP2, TM2D1, RPL38, LRRC37A3, YTHDC1, TOB2, PSMD14, EPM2A, PRPF3,
DRAP1, C11orf68, ANKRD17, POLDIP3, HUS1, TMA16, MRPL1, ERLIN2, POLE4, RER1, MORN1, KIFC1, NECAP2, FBXW2, ABCF1, TTC4, SRP19, DSTYK, DNAJC11, ALG10, SELENOS, BOD1L1, SCNM1, LYSMD1, SAR1B,
RPL29, ALDH3B2, TOP3B, RPS6, SEZ6L2, S100A8, ASPHD1, USP37, CNOT9, FRG1, SSU72, COX18, RPS15, PMPCA, ENTR1, KCNH4, INO80C, MTX2, ADARB1, FUS, FAM227B, DTWD1, COPS8, HECTD1, ANKRD36,
PET117, KAT14, CCDC59, TRMO, PRICKLE4, FRS3, BLOC1S4, TBC1D13, ABCC6, CWC25, SNAP47, JMJD4, ANAPC11, ALYREF, FOXJ3, GRIA2, PYURF, PIGY, HERC3, CENPA, NDUFB3, NDUFAF5, HYCC2, ESF1, GALK2,
COPS2, MRPS18A, WDR37, SCFD1, NEURL2, CTSA, AGGF1, RUVBL1, PURB, ANKRD40, TRMT61B, NMS, ADAM17, RMDN2, GTF2H3, EIF2B1, ABT1, TSSC4, ANP32E, ZC3H6, TMCO1, RWDD1, NOXA1, VPS72, ANKRD36C,
GFM1, ZC3H10, PPP4R3B, TMEM208, TLE4, NSA2, HEMK2, MRPL58, FBXL9P, GFM2, GINS1, IMMT, STAM2, COMMD4, TOMM5, SCAND1, NPDC1, UBR2, DEF6, SEC22B, IPPK, RINT1, SMG7, C6orf89, SFSWAP,
SEMA5B, NDUFS7, FBXL17, TRMT44, ANKS4B, RPS3A, RPF2, GARS1, ATAD2B, ISY1-RAB43, ISY1, FAM53C, CDC25C, DHX40, SCRIB, RPL37A, SNF8, GOSR2, URGCP, ACAD9, C2orf42, PUS10, XPO5, POLH, UBAP2L,
LTAP1, MAP3K13, H1-4, DTD2, CLCN7, EAPP, DCAF11, SRFBP1, SETDB1, PDE12, NSG2, STK4, CCZ1B, MRPS34, EME2, CCDC107, NOC4L, DDX51, TMEM41A, ABCA3, ZER1, SMAD5, MIA2, NRF1, PSMG3,
C17orf75, VPS29, RAD9B, NFAT5, AGO3, NR1H3, LSG1, GOSR1, ACP2, ZCCHC4, FAAH, C1D, ZCCHC3, VARS1, FASTKD4, TRUB2, STOML2, COQ4, PAFAH2, OPRM1, NR1D1, MRPL38, DIABLO, KRR1, COPS6,
AQR, MRPS33, MRPL20, POMZP3, BUD13, LTV1, PSMB1, DDX39B, TOX4, RAB2B, GPR137, GPCPD1, YRDC, SUPT7L, SLC4A1AP, MTERF1, TSLIG3B, C1orf122, USP19, DIDO1, ZNF593, GORASP2, DDX19A, C1orf232, B3GAT3,
WDR11, SYP, LDAH, HNRNPF, CYTH1, ERCC3, ZBTB45, VPS33A, TRIM52, PPP1R11, VMA12, POLDIP2, FAM163B, CRLS1, VARS2, TAF3, PUM2, CMTR1, METTL25B, NUS1, ISG20L2, FBXW7, NOC3L, AP4E1, LOC110384692,
C4B_2, C4B, C4A, TTPAL, NCSTN, COPA, ZNF391, TRMT2A, RANBP1, RSAD1, RPL10A, EEF2K, NUP107, NCBP3, MIA3, FITM2, AAR2, WDR43, SOWAHC, SLC25A21, SEPTIN10, ZNF843, NPRL2, CYB561D2, HEATR5A,
SGTA, NR1H2, RSPH3, SNRPD1, UQCC4, TRMT6, SF3B4, MCM8, LUC7L, ZBTB37, HDDC2, ADPGK, KDM2A, AIP, WASHC2A, HAAO, CCDC88A, WASL, PPARD, HIBCH, TSFM, MRPL27, EME1, UBE2D4, RRP15,
NUTM1, NOP10, H4C8, DBI, C2orf76, RPL5, KLHL12, PSMD6, EIF2B3, ACSL6, PTP4A2, LZTR1, MMUT, CENPQ, LDHA, ZNF696, LRRC47, STYXL1, ACBD3, PGRMC2, PCBD2, GGA2, TEX14, RAD51C, SUMF1,
STK36, RNF25, ZSCAN9, HDAC4, MTMR14, DPP8, SLX1B, SLX1A, MYG1, DNTTIP2, BOLA2B, BOLA2, AKAIN1, YPEL1, GTF2IRD2B, CCR7, ATXN1L, TMEM267, CTR9, CDC16, ARIH1, CUL9, LSM5, LNPEP, TSLIG1,
SLC24A1, RBBP4, INTS14, TMEM186, PMM2, LARP1, TRDMT1, SLC35A3, LAMP1, SLC44A1, INTS5, NOB1, CYP4V2, SNAP29, PI4KA, ERLEC1, CERS6, ASB3, GPATCH3, KLHL18, KIF9, MLLT1, TVP23B, TTI2, BECN1,
MTNR1A, CRH, PDCD2, NHLRC1, ANO10, ACSL3, ABHD5, RNF220, AKR1A1, IFT56, RGPD6, RGPD5, TM9SF1, PDS5A, TSR3, MCL1, GNPTG, ZNF554, BIRC6, TOR1A, NSFL1C, C15orf40, ZNF280D, YAE1, PSMD9,
HPD, C1orf53, ZGPAT, TNPO3, TMX3, FCF1, CCDC102B, ARFRP1, AREL1, SACM1L, SAYSD1, NXF1, GCN1, SLC25A26, CCNT1, SETD5, DGCR8, CSTF1, AURKA, UCHL5, SUGCT, RO60, MPLKIP, MFSD1, ARL6IP1,
AKAP10, SEC11A, NGDN, CALM1, ODC1, MRPL45, H6PD, THAP3, TET3, TBC1D19, SNRNP200, HEATR1, SLC25A13, PREPL, NABP1, CAMKMT, UCKL1, C8orf33, PA2G4, NOL7, INO80B, HAL, EXD2, THOC3, RRP1B,
HSF2BP, POLR1H, MAGOH, SPTSSA, PRKAR1B, NID1, XTBD1, ANKAR, ZNFX1, LAP3, EIF4A3, ATP6V1B2, ACY1, DNAJC24, DCDC1, BLOC1S1, ZKSCAN4, CDC73, TIMM22, SRRT, HARS2, HARS1, MDP1, CYREN, TRIP13,
RPL6, PIGW, MYO19, IFRD2, CCDC77, BRD9, TMEM230, TBP, RRP9, PARP3, TPM3, POR, EPB41L4B, COPS9, SF3A2, PLEKHJ1, FAN1, ZFPL1, WASHC5, NSMCE2, CDCA5, SMG8, PDF, EVI5, IFT38,
PPIH, UBA52, TSNAX, SELENOT, ZNF341, CXCL8, P4HB, NUP155, TRA2B, THOC1, SCAP, MYH7B, GSS, ACTL6B, SLC30A5, PARL, ZBTB9, FAM149B1, ECD, EIPR1, TRIAP1, RPS10-NUDT3, RPS10, MED15, EML4,
SLC60A2, UBR4, PDE11A, CPNE4, ZNF184, PSMD7, GTF3C2, WDR35, SDHAF3, GNAI2, AGPS, TMEM128, TASOR, SMPD3, ARIH2, ZNF460, MTRF1L, LONP2, ABCC11, SRA1, SLX9, SF3B5, MPHOSPH10, MCEE, CRBN,
ZFYVE27, SNRPG, SNAPC5, LRP2BP, ANKRD37, CSRNP2, ZNF501, TSEN15, THNSL1, SFT2D3, SCLY, RPF1, RCC1L, MRPL33, DEPDC1B, SCAF8, RFC2, MMAA, CEP295, RTEL1, ENO1, CTNNBL1, MST1, IDH3B, UFL1,
SHC1, RABIF, HM13, E2F3, CLVS1, CKS1B, ATP5MC2, PTPN11, TMEM248, EBAG9, COX7A2, XRN2, THEM4, SRSF11, LRRC40, MAP3K7, HRH3, GGACT, GRIN1, C19orf53, WNK4, DIAPH1, UGT2B28, RPL12, LRSAM1,
SECISBP2, CDKL3, UBL7, NAGK, MARK2, HBQ1, RMND5A, RIOK2, MGAT1, DAXX, SSNA1, ANAPC2, RNF166, CTU2, ZDHHC4, FBXO30, TIPRL, SLC36A1, PRKAG1, FBXO22, EEF1A1, THAP4, ERCC6L2, ATG4B, ZNF2

Factor: ERF (ETS2 repressor factor)
